# Cytosolic serine-tga transfer rnas (TRNA-C-SER-TGA)

Organism: Drosophila melanogaster
Source: FlyBase gene groups

Members (2):
- tRNA:Ser-TGA-1-1 (transfer RNA:Serine-TGA 1-1)
- tRNA:Ser-TGA-2-1 (transfer RNA:Serine-TGA 2-1)

Identifier: FBgg0000448
Parent terms: subgroup of Cytosolic serine transfer rnas (TRNA-C-SER)
